# Intolerance to protein

Organism: Homo sapiens
Source: Human Phenotype Ontology gene annotations

Genes with this phenotype in their diseases (1):
- CLMP (CXADR like cell adhesion molecule): congenital short bowel syndrome, autosomal recessive (OMIM:615237, 1/1)

Further genes annotated to more specific terms (1):
- SRCAP (Snf2 related CREBBP activator protein)

Identifier: HP:0001984
Parent terms: is a Food intolerance
Child terms with annotated genes: Gluten intolerance (1)
